Organism: Homo sapiens
Source: Rat Genome Database disease ontology annotations
Evidence codes: IAGP association of genotype and phenotype

Genes annotated directly (1):
- PEX12 (peroxisomal biogenesis factor 12): IAGP from ClinVar; IAGP from OMIM; IAGP from ClinVar PMID:10527683; 9 more

Disease: peroxisome biogenesis disorder 3A
A Zellweger syndrome that has material basis in homozygous or compound heterozygous mutation in the PEX12 gene on chromosome 17.
Identifier: DOID:0080478
Synonyms: PBD3A; peroxisome biogenesis disorder 3A (Zellweger)
Parent terms: is a peroxisomal biogenesis disorder; is a Zellweger syndrome
